PMC5011664 F3
Homo sapiens, Enrichr library PFOCR Pathways 2023

Study: PMC5011664
Set type: genes read from a pathway figure of a published paper
Resource: https://pfocr.wikipathways.org/

Genes (9):
- SMAD4 (SMAD family member 4)
- AXIN2 (axin 2)
- SMAD3 (SMAD family member 3)
- CDH1 (cadherin 1)
- GSK3B (glycogen synthase kinase 3 beta)
- CTNNB1 (catenin beta 1)
- IGF1 (insulin like growth factor 1)
- HGF (hepatocyte growth factor)
- SPTBN1 (spectrin beta, non-erythrocytic 1)
